Disease: anterior segment dysgenesis 5
Species: Xenopus tropicalis
Database: Alliance of Genome Resources disease annotations
Description: An anterior segment dysgenesis that has material basis in heterozygous mutation in the PAX6 gene on chromosome 11p13.
Identifier: DOID:0080610
Synonyms: anterior segment dysgenesis 5, multiple subtypes; anterior segment dysgenesis 5, multiple types; anterior segment dysgenesis 5, Peters anomaly subtype; ASGD5
Parent terms: is a anterior segment dysgenesis
Child terms with annotated genes: Peters anomaly (4)
Evidence codes: IEA electronic annotation

Associated genes (1):
- pax6 (paired box 6): implicated via orthology, IEA based on PAX6 (Hsa)

Further genes annotated to more specific terms (3):
b3glct, caprin2, cyp1b1
